# dITP diphosphatase activity (GO:0035870)

Organism: Mus musculus
Source: miEAA, GO Annotations indirect mature

microRNAs (2):
mmu-miR-149-5p mmu-miR-30e-5p
